covalent chromatin modification (GO:0016569)
Danio rerio, FishEnrichr library GO Biological Process 2018

Set type: genes annotated to a Gene Ontology biological process

Genes (20):
LOC568955, mbd1b, mbd2, mbd3a, mbd3b, prdm10, prdm9, si:ch211-113e8, si:ch211-269m15, si:dkey-154p10, si:dkeyp-84f3, zbtb21, zbtb35, zfp64, znf142, znf280d, znf451, znf507, znf513a, znf827
